Gene list: CAFFEIC ACID PHENETHYL ESTER
Species: Homo sapiens
Database: Harmonizome dataset DGIdb Drug Targets 2026
Link: https://dgidb.org/results?searchType=drug&searchTerms=CAFFEIC ACID PHENETHYL ESTER
Set type: drug
Association: protein-drug associations by data aggregation and curation
Measurement: association by data aggregation

Genes (14):
- TTR (transthyretin)
- SNCA (synuclein alpha)
- ALOX15B (arachidonate 15-lipoxygenase type B)
- TARDBP (TAR DNA binding protein)
- SMN2 (survival of motor neuron 2, centromeric)
- SMN1 (survival of motor neuron 1, telomeric)
- ALOX15 (arachidonate 15-lipoxygenase)
- MTOR (mechanistic target of rapamycin kinase)
- KDM4E (lysine demethylase 4E)
- ATAD5 (ATPase family AAA domain containing 5)
- HSD17B10 (hydroxysteroid 17-beta dehydrogenase 10)
- MAPT (microtubule associated protein tau)
- KDM4A (lysine demethylase 4A)
- EHMT2 (euchromatic histone lysine methyltransferase 2)
